GO term: protein O-linked glycosylation
Species: Candidozyma auris
Database: Gene Ontology annotations
Description: A glycoprotein biosynthetic process starting with the covalent linkage of carbohydrate or carbohydrate derivative unit via a glycosidic bond to the oxygen atom of a serine, threonine, hydroxylysine, hydroxyproline or tyrosine side chain in a protein, which can be further elongated with the sequential addition of sugar units resulting in the formation of a protein O-linked glycan.
Identifier: GO:0006493
Synonyms: protein amino acid O-linked glycosylation
Parent terms: is a glycoprotein biosynthetic process
Aspect: biological process
Evidence codes: IEA electronic annotation

Genes annotated directly: acts upstream of or within, IEA (7):
B9J08_000681 B9J08_003692 CJI97_000682 CJI97_001378 CJI97_001390 CJI97_002935 CJI97_003767
